Organism: Homo sapiens
Source: DISEASES (Jensen lab), knowledge channel; confidence from 1 to 5

Genes annotated directly (12):
- AGRN (agrin): confidence 4, AmyCo; UniProtKB-KW | confidence 5, MedlinePlus
- APOE (apolipoprotein E): confidence 4, AmyCo; UniProtKB-KW | confidence 5, MedlinePlus
- APP (amyloid beta precursor protein): confidence 4, AmyCo; UniProtKB-KW | confidence 5, MedlinePlus
- CTSD (cathepsin D): confidence 4, AmyCo; UniProtKB-KW
- DYSF (dysferlin): confidence 3, AmyCo | confidence 5, MedlinePlus | confidence 4, UniProtKB-KW
- HTT (huntingtin): confidence 4, AmyCo; UniProtKB-KW | confidence 5, MedlinePlus
- MAPT (microtubule associated protein tau): confidence 4, AmyCo; UniProtKB-KW | confidence 5, MedlinePlus
- PRNP (prion protein (Kanno blood group)): confidence 4, AmyCo | confidence 5, MedlinePlus
- SNCA (synuclein alpha): confidence 4, AmyCo; UniProtKB-KW | confidence 5, MedlinePlus
- SNCAIP (synuclein alpha interacting protein): confidence 4, AmyCo; UniProtKB-KW
- SOD1 (superoxide dismutase 1): confidence 4, AmyCo; UniProtKB-KW | confidence 5, MedlinePlus
- YWHAG (tyrosine 3-monooxygenase/tryptophan 5-monooxygenase activation protein gamma): confidence 4, AmyCo; UniProtKB-KW

Genes annotated directly: confidence 4, UniProtKB-KW (598):
AARS2, ABCA2, ABCA7, ABHD16A, ACBD5, ACBD6, ACER3, ACO2, ACOX1, ACTB, ACTL6B, ADAM10, ADAM22, ADPRS, ADRA2B, ADSL, AFG2A, AFG2B, AFG3L2, AGO1, AGTPBP1, AIMP2, ALDH18A1, ALG14, ALG2,
AMFR, ANO10, ANO3, ANXA11, AOPEP, AP1S1, AP2M1, AP3B2, AP4B1, AP4E1, AP4M1, AP4S1, AP5Z1, APLP1, APOA1, ARFGEF1, ARHGEF9, ARL6IP1, ARSA, ARSB, ARV1, ASCC1, ATG5, ATG7, ATIC,
ATL3, ATP11A, ATP2A2, ATP2B3, ATP5MC3, ATP6AP2, ATP6V0A1, ATP6V0C, ATP6V1A, ATXN10, ATXN7, ATXN7-2, B4GALNT1, BCAP31, BCKDK, BEAN1, BET1, BORCS8, CACNA1B, CACNA1C, CACNA1D, CACNA1E, CACNA1G, CACNA2D1, CACNA2D2,
CAD, CADM3, CAPN1, CAPRIN1, CASR, CAV3, CCDC88A, CCDC88C, CCNF, CCT5, CDK19, CDK5, CELF2, CERS1, CFAP276, CHCHD2, CHD5, CHKA, CHP1, CILK1, CIZ1, CLCN3, CLCN6, CLDN11, CLN3,
CLN5, CLN6, CLN8, CLPB, CNNM2, CNP, CNPY3, CNR1, CNTN2, CNTNAP2, COASY, COL12A1, COL13A1, COQ4, COQ7, COQ8A, CPA6, CPLX1, CPSF3, CPT1C, CRAT, CRELD1, CSNK2B, CTDP1, CTSF,
CUL3, CUX2, CWF19L1, CYFIP2, CYLD, CYP2U1, DAB1, DAGLA, DALRD3, DAO, DBN1, DCAF8, DCX, DDHD1, DDHD2, DEAF1, DEGS1, DENND5A, DES, DGUOK, DHDDS, DHX16, DIAPH1, DIAPH3, DLL1,
DMXL2, DNAJC13, DNAJC3, DNAJC30, DNAJC5, DNAJC6, DOCK7, DPAGT1, DPM1, DPM2, DPM3, DPP6, DRD5, DST, DSTYK, DTYMK, EEF1A2, EEF2, EEFSEC, EIF2AK2, EIF2S3, EIF4G1, ELOVL4, ELOVL5, ELP3,
EMC1, EMILIN1, EML1, ENTPD1, EPRS1, ERLIN1, ERLIN2, EXOC2, EXOC7, EXOC8, EXOSC1, EXOSC8, EXOSC9, EXT2, FAR1, FARSB, FAT2, FBLN5, FBP2, FBXO28, FBXO7, FDXR, FGF12, FGF13, FGGY,
FICD, FITM2, FLVCR1, FOLR1, FRRS1L, FTH1, FZR1, GABBR2, GABRA2, GABRA3, GABRA5, GABRB2, GAD1, GAL, GALC, GAN, GBA2, GBE1, GBF1, GCSH, GDAP2, GGPS1, GIGYF2, GIPC1, GLS,
GLUL, GNAI1, GNAL, GNAO1, GON7, GOSR2, GOT2, GRIA2, GRID2, GRIK2, GRIN1, GRIN2A, GRIN2B, GRIN2D, GRM1, GRM7, GSK3A, GSK3B, GSX2, GUF1, HACE1, HCN2, HCN4, HDAC4, HEXA,
HEXB, HID1, HIKESHI, HIP1, HMGCR, HNRNPU, HPCA, HPDL, HSD17B10, HSPD1, HTRA2, HYCC1, IBA57, IER3IP1, INPP5K, IREB2, IRF2BPL, ITGA7, ITM2B, ITPR1, ITPR3, JAG1, JAG2, KCNA2, KCNA4,
KCNC1, KCNC2, KCNC3, KCND2, KCND3, KCNH1, KCNH5, KCNJ10, KCNK4, KCNMA1, KCNN2, KCNT2, KCTD17, KCTD7, KIDINS220, KIF1C, KLC2, KMT2B, KPNA3, LAGE3, LETM1, LIMS2, LMNB2, LNPK, LRP12,
LRP4, MAG, MAL, MARCHF6, MARS2, MAST3, MATR3-2, MBP, MDH2, MECR, MED11, MEF2C, MFSD8, MRPL39, MT-CO1, MT-CYB, MTHFS, MTOR, MTPAP, MTRFR, MYH14, MYO9A, MYOT, NACC1, NAGA,
NALCN, NAPB, NARS1, NAXD, NAXE, NBEA, NCDN, NECAP1, NEK1, NEMF, NEUROD2, NFU1, NHLRC2, NIPA1, NKX6-2, NOTCH2NLA, NOTCH2NLC, NPTX1, NR4A2, NRROS, NSF, NSRP1, NT5C2, NTRK2, NUDT2,
NUP107, NUP133, NUP54, OPA1, OSGEP, OTOF, OTUD6B, OXR1, P4HTM, PACS2, PAK1, PARS2, PCDH12, PCDH19, PCLO, PCNA, PCYT2, PDXK, PDYN, PHF21A, PHF6, PI4K2A, PI4KA, PIGB, PIGF,
PIGH, PIGK, PIGN, PIGP, PIGQ, PIGS, PIGT, PIGU, PITRM1, PLD3, PLEKHG2, PLPBP, PMP2, PMPCA, PMPCB, PNPLA6, PNPO, POLR1A, POLR1C, POLR3K, PPFIBP1, PPP2R2B, PPP3CA, PPP5C, PPT1,
PRDM12, PRDM8, PRDX3, PREPL, PRICKLE2, PRICKLE3, PRKCG, PRUNE1, PSAP, PSMC3, PTPA, PTPN23, PTRHD1, PUM1, PYCR2, PYROXD1, RAB10, RAB32, RAB39B, RALGPS2, RAPGEF2, RARS1, RBMX, REEP2, REPS1,
RFC1, RHOBTB2, RNF13, RNF170, RNF2, RNF220, ROGDI, RORA, RORB, RPIA, RRM2B, RTN2, RTN4IP1, RUBCN, SAMD12, SAMD9L, SARS1, SCAF4, SCN11A, SCN3A, SCYL1, SELENOI, SEMA6B, SETD1A, SETD1B,
SGCE, SHQ1, SIK1, SIRT2, SLC12A1, SLC13A5, SLC18A2, SLC18A3, SLC1A2, SLC1A4, SLC25A1, SLC30A10, SLC31A1, SLC32A1, SLC33A1, SLC35A2, SLC35A3, SLC35B2, SLC38A3, SLC39A14, SLC44A1, SLC45A1, SLC5A6, SLC5A7, SLC6A1,
SLC7A6OS, SLC9A1, SLC9A6, SMPD1, SNAP25, SNAP29, SNF8, SNIP1, SNUPN, SNX14, SORD, SORL1, SPAST, SPG21, SPTAN1, SPTBN2, SPTBN4, SPTLC2, SPTSSA, SRPX2, ST3GAL3, ST3GAL5, STUB1, SUMF1, SUOX,
SV2A, SYN1, SYNJ1, SYT14, SYT2, SZT2, TANGO2, TBCD, TBCE, TBCE-2, TBP, TCF4, TCP1, TDP1, TDP2, TFG, TGM6, THAP11, THG1L, TIA1, TIAM1, TIMM50, TIMM8A, TM2D3, TMEM106B,
TMEM151A, TMEM163, TMEM175, TMEM222, TMEM230, TMEM240, TMEM63A, TMEM63C, TMX2, TNRC6A, TOE1, TOR1A, TOR1AIP1, TP53RK, TPP1, TPRKB, TRAK1, TRAPPC10, TRAPPC2L, TRAPPC6B, TREM2, TREX1, TRIP4, TRPC3, TRPM3,
TSC1, TSC2, TSPOAP1, TTBK2, TUBB4A, TUBGCP2, TWNK, TXN2, TYMP, UBA5, UBAP1, UBQLN4, UBTF, UFM1, UFSP2, UGDH, UGP2, UNC5C, UNC80, UQCRC1, USP25, USP7, VAC14, VAMP1, VARS1,
VPS11, VPS13C, VPS13D, VPS16, VPS37A, VPS41, VPS50, VPS53, VWA1, VWA3B, WARS2, WASF1, WDR4, WDR45B, WDR73, YEATS2, YIPF5, YRDC, ZEB2, ZFHX3, ZFYVE27, ZNF526, ZNHIT3

Genes annotated directly: confidence 5, MedlinePlus | confidence 4, UniProtKB-KW (312):
AARS1, ABHD12, AIFM1, AIMP1, ALDH7A1, ALG13, ALS2, AMPD2, ANG, ANO5, APTX, AR, ARX, ASAH1, ASPA, ATL1, ATM, ATN1, ATP13A2, ATP1A1, ATP1A2, ATP1A3, ATP7A, ATXN1, ATXN2,
ATXN3, B3GALNT2, B4GAT1, BAG3, BICD2, BRAT1, BSCL2, C19orf12, C9orf72, CACNA1A, CACNA1H, CACNB4, CAPN3, CDKL5, CHAT, CHCHD10, CHD2, CHKB, CHMP1A, CHMP2B, CHRNA1, CHRNA2, CHRNA4, CHRNB1, CHRNB2,
CHRND, CHRNE, CLCN2, CLP1, CNTNAP1, COA7, COL6A1, COL6A2, COL6A3, COLQ, COQ2, COX10, COX15, COX6A1, COXFA4, CRPPA, CSF1R, CSTB, CYP7B1, DAG1, DCTN1, DEPDC5, DHTKD1, DNAJB2, DNAJB6,
DNM1, DNM2, DNMT1, DOK7, DYNC1H1, ECHS1, EFHC1, EGR2, EIF2B1, EIF2B2, EIF2B3, EIF2B4, EIF2B5, ELP1, EMD, EPM2A, ERBB4, EXOSC3, FA2H, FARS2, FBXO38, FGD4, FGF14, FHL1, FIG4,
FKRP, FKTN, FMR1, FTL, FUS, GABRA1, GABRB1, GABRB3, GABRD, GABRG2, GARS1, GBA1, GCH1, GDAP1, GFAP, GFPT1, GJB1, GJC2, GMPPB, GNB4, GRN, HARS1, HCN1, HINT1, HK1,
HNRNPA1, HNRNPDL, HSPB1, HSPB3, HSPB8, IARS2, IGHMBP2, INF2, ITPA, KARS1, KCNB1, KCNQ2, KCNQ3, KCNT1, KIF1A, KIF1B, KIF5A, L1CAM, LAMA2, LARGE1, LGI1, LITAF, LMNA, LMNB1, LRPPRC,
LRRK2, LRSAM1, MARS1, MATR3, MCM3AP, MED25, MFN2, MME, MORC2, MPV17, MT-ATP6, MT-CO3, MT-ND1, MT-ND2, MT-ND3, MT-ND4, MT-ND4L, MT-ND5, MT-ND6, MTMR2, MUSK, NAGLU, NARS2, NDRG1, NDUFAF5,
NDUFS2, NDUFS7, NDUFV1, NEFH, NEFL, NGF, NHLRC1, NOP56, NPRL2, NPRL3, OPTN, PANK2, PARK7, PDHA1, PDK3, PFN1, PHACTR1, PIGA, PIK3R5, PINK1, PLA2G6, PLCB1, PLEC, PLEKHG5, PLP1,
PMP22, PNKD, PNKP, PNPT1, POGLUT1, POLG, POLR3A, POLR3B, POMGNT1, POMGNT2, POMK, POMT1, POMT2, POPDC1, POPDC3, PRICKLE1, PRKN, PRKRA, PRPH, PRPS1, PRRT2, PRX, PSEN1, PSEN2, QARS1,
RAB7A, RAPSN, RARS2, REEP1, RELN, RETREG1, RXYLT1, SACS, SBF1, SBF2, SCARB2, SCN1A, SCN1B, SCN2A, SCN4A, SCN8A, SCN9A, SCO2, SDHA, SEPSECS, SERPINI1, SETX, SGCA, SGCB, SGCD,
SGCG, SH3TC2, SIGMAR1, SLC12A5, SLC12A6, SLC25A19, SLC25A22, SLC25A46, SLC2A1, SLC6A3, SMC1A, SMN1, SMN2, SPART, SPG11, SPG7, SPR, SPTLC1, SQSTM1, STX1B, STXBP1, SURF1, SYNE1, SYNE2, TACO1,
TAF1, TARDBP, TBC1D24, TBK1, TCAP, TECPR2, TH, THAP1, TMEM43, TNPO3, TRAPPC11, TRIM2, TRIM32, TRPM7, TRPV4, TSEN2, TSEN34, TSEN54, TTN, TTR, TUBA4A, UBA1, UBQLN2, UCHL1, VAPB,
VCP, VPS13A, VPS35, VRK1, WARS1, WASHC5, WDR45, WNK1, WWOX, XRCC1, YARS1, ZFYVE26

Genes annotated directly: confidence 5, MedlinePlus (178):
HLA-DQB1, TRMU, KRIT1, SLC52A3, IL6R, JRK, TMEM237, KIF7, PTRH2, TUBB3, NRP1, KIF21A, FXN, TSFM, CEP41, DCTN2, YAP1, RAD51, IL7R, CEP120, RPGRIP1L, TNFRSF1A, P2RY11, SNCB, MPPED2,
NDUFA1, CRH, ARHGEF10, JPH1, DLD, POC1B, MT-TI, TCTN1, GSTM1, TNF, SLC24A3, XK, SMARCB1, KCNK5, IGSF9B, NDUFA11, DCC, NDUFAF6, CHN1, BGN, SKOR1, FRMD7, EARS2, TTC19, GFM1,
NDUFS4, CYP27B1, SEPTIN9, CFDP1, SMCHD1, MKS1, OFD1, RNASET2, NDUFAF2, TMEM107, TOX3, MECP2, SUCLG1, DUX4, HLA-DRB1, COL4A1, B9D1, PDHB, NTN1, TPK1, NDUFA2, SGPL1, MLC1, CNBP, HPSE2,
ZIC4, CARF, KATNIP, SMARCA4, C2CD3, DLAT, OPA3, SERAC1, PDSS2, HEPACAM, TCTN3, TMEM216, MT-TL1, PLCE1, BTBD9, DRP2, NDUFV2, COL11A1, RNF213, KCNA1, ADGRG1, LIPT1, CABP4, TMEM67, GTPBP3,
SLC19A3, NDUFA12, CC2D2A, MT-TV, TMEM138, BCS1L, ARL13B, PTPRD, NDUFS8, CPT1B, MT-TW, MAFB, PRDM16, ZIC1, TMEM231, PHYH, MEIS1, SLC1A3, SUCLA2, MAP2K5, COL5A1, FOXRED1, DMPK, CEP104, PDE6D,
BTD, NDUFA10, AHI1, ABCD1, MYH7, ATP2A1, COL1A1, TUBB2B, CPLANE1, RANBP2, PHOX2A, SLC52A2, CSPP1, TTC21B, NDUFA9, MT-TK, GFM2, PEX7, ZNF423, B9D2, CCM2, PABPN1, MICAL1, MEF2D, ALG3,
SDHAF1, IFT172, LIAS, PDHX, NOTCH3, INPP5E, HIBCH, KIAA0586, TNFRSF1B, MTFMT, FBXL4, IL2RA, ETHE1, UQCRQ, FOXG1, NPHP1, NDUFS1, TCTN2, ASTN2, CEP290, NDUFS3, PHOX2B, PDCD10, IRAG1, HLA-DQA1,
PET100, SUGCT, FOXC1

Genes annotated directly: confidence 4, AmyCo (16):
- A2M (alpha-2-macroglobulin)
- APCS (amyloid P component, serum)
- C1QA (complement C1q A chain)
- C1QB (complement C1q B chain)
- C1QC (complement C1q C chain)
- C3 (complement C3)
- CLU (clusterin)
- CST3 (cystatin C)
- CTSB (cathepsin B)
- HSPG2 (heparan sulfate proteoglycan 2)
- IL6 (interleukin 6)
- MAP1B (microtubule associated protein 1B)
- SERPINA3 (serpin family A member 3)
- YWHAE (tyrosine 3-monooxygenase/tryptophan 5-monooxygenase activation protein epsilon)
- YWHAQ (tyrosine 3-monooxygenase/tryptophan 5-monooxygenase activation protein theta)
- YWHAZ (tyrosine 3-monooxygenase/tryptophan 5-monooxygenase activation protein zeta)

Term: ICD10:G
